Organism: Homo sapiens
Source: Harmonizome
Gene-disease associations sourced from curated repositories, GWAS catalogues, animal models and the scientific literature

## Paraneoplastic Dermatomyositis
Genes: MORC3

## Opalescent Dentin
Genes: DSPP

## Pneumothorax
Genes: FLCN, SERPINA1

## Metatropic Dysplasia
Metatropic dysplasia (MTD) is a rare spondyloepimetaphyseal dysplasia characterized by a long trunk and short limbs in infancy followed by severe and progressive kyphoscoliosis causing a reversal in proportions during childhood (short trunk and long limbs) and a final short stature in adulthood. (Orphanet Rare Disease Ontology, Orphanet_2635)
Genes: TRPV4

## Metastatic Lobular Breast Carcinoma
Genes: ESR1, FGFR1, UPK2

## Cutaneous Focal Mucinosis
Genes: LIAT1, KRT20

## Convergence Insufficiency
Genes: CRLF1, PHIP, SALL4, XPA

## Abnormality Of Limb Bone Morphology
Any abnormality of bones of the arms or legs. (Human Phenotype Ontology, HP_0002813)
Genes: CDH3, DONSON, SHH

## Scheuermann'S Disease
An osteochondrosis that results_in abnormal bone growth and curvature located_in thoracic vertebral column. (Human Disease Ontology, DOID_13300)
Genes: CD38, CLEC3B, COL1A2, GNPTAB, NFIX

## Infection By Leishmania Infantum
Genes: HMOX1

## Skin Nodular Basal Cell Carcinoma
Genes: MLANA, MMP9, RTL1, SOX10

## Sulfite Oxidase Deficiency
Abnormally reduced sulfite oxidase activity. (Human Phenotype Ontology, HP_0003643)
Genes: GPHN, MOCS1, SUOX

## Petrous Sinus Thrombosis
Genes: F2, MTHFR

## Polysyndactyly Of Hallux
Combined syndactyly and polydactyly of the great toe. (Human Phenotype Ontology, HP_0005873)
Genes: NEK1

## Midline Defect Of The Nose
This term groups together three conditions that presumably represent different degrees of severity of a midline defect of the nose or nasal tip. (Human Phenotype Ontology, HP_0004122)
Genes: EFNB1, LONP1, PTCH1, ZSWIM6

## Esophageal And Gastric Varices
Genes: SERPINA1, SST, TNF, VEGFA

## Solid Lung Adenocarcinoma
Genes: ALK, EGFR, KRAS

## Biventricular Dilatation
Genes: P4HB

## Anal Infection
Genes: PDXP

## Odontoma Dysphagia Syndrome
Genes: FGF3

## Congenital Hemangiomatosis
Genes: GNA11

## Epithelial Basement Membrane Dystrophy
Genes: TGFBI

## Lupus Encephalitis
Genes: IFNA1, IFNA13

## S-Beta Thalassemia
Genes: HBA1, HBA2, HBB

## Phosphoribosylpyrophosphate Synthetase Superactivity
Phosphoribosylpyrophosphate (PRPP) synthetase superactivity is an X-linked disorder of purine metabolism associated with hyperuricemia and hyperuricosuria, and comprising two forms: an early-onset severe form characterized by gout, urolithiasis, and neurodevelopmental anomalies, and a mild late-onset form with no neurologic involvement. (Orphanet Rare Disease Ontology, Orphanet_3222)
Genes: ADA, ADK, ADSL, NT5C2, PNP, PRPS1

## Ascending Aorta Dilatation
Genes: AGT, ELN, FBN1, MMP2, RAP1GDS1, TGFB1

## Mucus Polyp
Genes: IL16

## Functional Diarrhea
Genes: ACAD8, AGA, FGF19, XPR1

## Otopalatodigital Syndrome
Genes: ACTB, FLNA

## Leydig Hypoplasia
Genes: GTF2A1L, LHCGR, STON1-GTF2A1L


Collection: DisGeNET Gene-Disease Associations
